microRNA set: UGGGGGG
Species: Gallus gallus
Database: miEAA, miRBase Seed family mature

microRNAs (1):
- gga-miR-30b-3p
